# tetraamelia syndrome 2

Organism: Homo sapiens
Source: GenCC gene-disease validity submissions

Genes (1):
- RSPO2 (R-spondin 2): strong (autosomal recessive, Labcorp Genetics (formerly Invitae)) PMID:3515625 PMID:19233133; strong (autosomal recessive, PanelApp Australia) PMID:29769720 PMID:32457899; strong (autosomal recessive, G2P) PMID:29769720

Identifier: MONDO:0060732
